Organism: Homo sapiens
Source: Human Phenotype Ontology gene annotations

Genes with this phenotype in their diseases (4):
- COL1A1 (collagen type I alpha 1 chain): osteogenesis imperfecta type 4 (OMIM:166220); osteogenesis imperfecta type 3 (OMIM:259420)
- WNT1 (Wnt family member 1): osteogenesis imperfecta type 15 (OMIM:615220, 9/9)
- COL1A2 (collagen type I alpha 2 chain): osteogenesis imperfecta type 4 (OMIM:166220); osteogenesis imperfecta type 3 (OMIM:259420)
- PPIB (peptidylprolyl isomerase B): osteogenesis imperfecta type 9 (OMIM:259440, 14/14)

Phenotype: Bowing of limbs due to multiple fractures
Curvature of the shafts of the long bones due to multiple fractures.
Identifier: HP:0003023
Synonyms: Bowed limbs due to multiple fractures
Parent terms: is a Increased susceptibility to fractures
